# septin cytoskeleton

Organism: Aspergillus nidulans FGSC A4
Source: Gene Ontology annotations
Aspect: cellular component
Evidence codes: IEA electronic annotation

The part of the cytoskeleton (the internal framework of a cell) composed of septins and associated proteins. Includes septin cytoskeleton-associated complexes.

Genes annotated directly: located in, IEA (5):
aspE, ANIA_08270, aspB, aspC, aspA

Further genes annotated to more specific terms (7):
ANIA_03691, ANIA_04706, aspD, bimG, bud4, nap1, sumO

Identifier: GO:0032156
Parent terms: is a cytoskeleton
Child terms with annotated genes: septin ring (11); septin complex (6); cleavage apparatus septin structure (4); septin collar (2)
